# floppase activity

Organism: Homo sapiens
Source: Gene Ontology annotations
Aspect: molecular function
Evidence codes: IDA direct assay; IEA electronic annotation; IMP mutant phenotype

Catalysis of the movement of a lipid from the cytosolic to the exoplasmic leaflet of a membrane, using energy from the hydrolysis of ATP.

Genes annotated directly (5):
- ABCA1 (ATP binding cassette subfamily A member 1): enables, IDA (has input cholesterol) PMID:16702602; IDA PMID:24097981
- ABCA2 (ATP binding cassette subfamily A member 2): enables, IEA
- ABCA7 (ATP binding cassette subfamily A member 7): enables, IDA PMID:24097981; IEA
- ABCB1 (ATP binding cassette subfamily B member 1): enables, IMP PMID:8898203
- ABCG1 (ATP binding cassette subfamily G member 1): enables, IDA (has input cholesterol) PMID:16702602; IDA (has input cholesterol) PMID:24576892

Further genes annotated to more specific terms (11):
- ATP11B (ATPase phospholipid transporting 11B (putative))
- ATP11C (ATPase phospholipid transporting 11C (ATP11C blood group))
- ABCB4 (ATP binding cassette subfamily B member 4)
- ATP11A (ATPase phospholipid transporting 11A)
- ATP10A (ATPase phospholipid transporting 10A (putative))
- ATP8A1 (ATPase phospholipid transporting 8A1)
- ATP8B3 (ATPase phospholipid transporting 8B3)
- ATP8B1 (ATPase phospholipid transporting 8B1)
- RFT1 (RFT1 glycolipid translocator homolog)
- ATP8A2 (ATPase phospholipid transporting 8A2)
- ATP8B2 (ATPase phospholipid transporting 8B2)

Identifier: GO:0140328
Synonyms: floppase activity (cytosolic to exoplasmic leaflet)
Parent terms: is a ATPase-coupled intramembrane lipid carrier activity
Child terms with annotated genes: glycolipid floppase activity (1); sphingolipid floppase activity (3); phosphatidylcholine floppase activity (8); phosphatidylserine floppase activity (9); phosphatidylethanolamine floppase activity (1)
